Organism: Homo sapiens
Source: Harmonizome dataset WikiPathways Pathways 2014
Set type: pathway

Genes (134):
ADIPOQ AGPAT2 AGT AHR ASIP BMP1 BMP2 BMP3 BMP4 BORCS8 BORCS8-MEF2B BSCL2 CDKN1A CEBPA CEBPB CEBPD CELF1 CFD CISD1 CNTFR CREB1 CSH1 CSHL1 CTNNB1 CYP26A1
CYP26B1 DDIT3 DLK1 DVL1 E2F1 E2F4 EBF1 EGR2 EPAS1 FAS FOXC2 FOXO1 FRZB FZD1 GADD45A GADD45B GATA2 GATA3 GATA4 GDF10 GH1 GTF3A HIF1A HMGA1 HNF1A
ID3 IGF1 IL6 IL6ST INS IRS1 IRS2 IRS4 KLF15 KLF5 KLF6 KLF7 LEP LIF LIFR LIPE LMNA LPIN1 LPIN2 LPIN3 LPL MBNL1 MEF2A MEF2B MEF2C
MEF2D MIF MIXL1 NAMPT NCOA1 NCOA2 NCOR1 NCOR2 NDN NR1H3 NR2F1 NR3C1 NRIP1 OSM PCK1 PCK2 PLIN1 PLIN2 PNPLA3 PPARA PPARD PPARG PPARGC1A PRLR PTGIS
RARA RB1 RBL1 RBL2 RETN RORA RXRA RXRG SCD SERPINE1 SFRP4 SLC2A4 SMAD3 SOCS1 SOCS3 SP1 SPOCK1 SREBF1 STAT1 STAT2 STAT3 STAT5A STAT5B STAT6 TGFB1
TNF TRIB3 TWIST1 UCP1 WNT1 WNT10B WNT5B WWTR1 ZMPSTE24

Gene set: Adipogenesis(Homo sapiens)
Link: http://www.wikipathways.org/instance/WP236_r80209
